LEPRE1
Homo sapiens, Enrichr library BioPlex 2017

Set type: proteins that physically interact with the named protein or belong to its complex
Resource: http://bioplex.hms.harvard.edu/

Genes (14):
ALX3, COLQ, CRTAP, CSTF2T, EDA, HOOK2, INAVA, KRABD3, RENBP, TIGD5, UQCC1, UQCC2, VPS37D, ZNF446
